Pathway: glycogen storage disease type IV pathway
Species: Rattus norvegicus
Database: Rat Genome Database Pathway Ontology annotations
Description: A type of glycogen storage disease pathway involving glycogen branching enzyme 1.
Identifier: PW:0001995
Synonyms: amylopectinosis pathway; brancher deficiency glycogenosis pathway; Branching-transferase deficiency glycogenosis pathway; deficiency of 1,4-alpha-glucan branching enzyme pathway; glycogen storage disease pathway, type IV.
Parent terms: is a glycogen storage disease pathway
Evidence codes: ISO sequence orthology

Genes annotated directly: ISO from SMPDB (15):
Agl Gbe1 Gck Gpi Gusb Gys2 Hk2 Mgam Mgam2 Pgm1 Pgm2l1 Pygl Si Ugdh Ugp2
